Organism: Mus musculus
Source: Enrichr library MGI Mammalian Phenotype Level 4 2024
Set type: genes associated with a phenotype
Resource: http://www.informatics.jax.org/

Genes (683):
Fam120c, Lefty1, Marchf3, Tbx5, Cdc42ep1, Krt1, Arl5c, Cygb, Vegfa, Pglyrp4, Sephs2, Pigq, Fbxl3, Ebf1, Pde6a, Nub1, Loricrin, Ryk, Cars2, TOPORSLP, Rb1cc1, Vldlr, Pierce1, Map3k7, Ncoa5,
Ap2s1, Mtpap, Ucn3, Atp1b1, Retreg2, Epor, Dstn, Spred1, Fndc3b, Thbs4, Cd27, Mrtfb, Meis1, Gja5, Zrsr2, Cobl, Ighmbp2, Sass6, Kdm2b, Wdfy3, Calcb, Rad17, Rbm22, Invs, Mcl1,
Casc3, Exosc3, Itpa, Fcrla, Dtx4, Ptprs, Churc1, Larp1, Ptk2, Dhrs3, Fbxo44, Bbs1, Ly86, Ywhae, Setd5, Lhx5, Pla2g15, Igf2, Ryr2, Higd2a, Eppin, Rexo1, Dpf2, Klhl10, Ndufb5,
Ncoa6, Egln1, Kcnab3, Cst6, Mmp2, Pabir2, Dgat2l6, Cndp2, Ahr, Cnot3, Sbf1, Ubtf, Myh6, Npr3, Prdm16, Slc25a3, Prokr1, Rhpn1, Crabp2, Ptprm, Mb, Chchd10, Maf, Klhl6, Ankfy1,
Plagl1, Pikfyve, Fzd7, Gabra5, Prss21, Btbd7, Tmem160, Mir1a-2, Tmem237, Rela, Erbb3, Gnptab, Lmtk2, Epm2a, Pcnp, Dhcr7, Pmch, Csrp3, Dnmbp, Mybpc3, Cd83, Cyp26a1, Gprc6a, Havcr2, Cnnm2,
Sack1d, Atn1, Flt3, Spred2, Srr, Rtn4rl2, Taf9b, Kcnh2, Nfatc1, Msantd1, Fbln1, Dsp, Nipbl, Cep83, Plppr5, Cops8, Myb, Canx, Foxo4, Acadl, Jup, Mecom, Vcp, Gapvd1, P2ry13,
Naa38, Dll1, Lrrc17, Il1r1, Rassf8, Clps, Lhfpl6, C3ORF70, Parva, Armcx1, Sfmbt2, Diaph2, Nck1, Hand1, Fam185a, Wnt11, Lst1, Fes, Psen2, Psmb11, Gaa, Luc7l, Csf3r, Cap2, Ubr2,
Atg7, Etv6, Ccr3, Cnot7, Actl7b, Crocc2, Hspb8, Tmem100, Tfap4, Phrf1, Nexn, Ednra, Ift54, Slc8a1, Fam53a, Cited2, Txnrd2, Mapk1, Mplkip, Rnf31, Ms4a3, ZNF236, Pdlim5, Atp1a1, Uqcc3,
Chsy1, Csnk2a2, Rnd2, Ptgis, Pitx2, Cox15, Hras, Bicc1, Drd3, Nhlrc3, Mfng, Bcas3, G6pdx, Rit1, Dnah11, Cartpt, Mgst2, Ppp3r1, Tekt1, Enkd1, Dach2, Fbn2, Tdo2, Spryd4, Vegfd,
Kdm3a, Phc3, Tfr2, Spata22, Dkk4, Ccdc110, Dlx3, Plin5, Dbn1, Fsd2, Cngb3, Cxcr4, Tbx18, Shox2, Pepd, Baz1b, Timp4, Sstr2, Pgc, Fgd5, Zbtb16, Ldb3, Ces1g, Bmp4, Eloa,
Numb, Nr1d2, Opa1, Tnfrsf1a, Six1, Med1, Ccp110, Hsd17b7, Lmna, Gpsm1, Mycbp2, Crlf2, Kcnn4, Cenpa, Ttn, Cul5, Lpo, Psph, Adamts1, Cxcl17, Zc2hc1c, Ivl, Rbm20, Nudt19, Pebp1,
Thbs1, Kcna10, Pde6b, Rgcc, Gna15, Plat, Fah, Hs3st3b1, Nrg1, Slc38a11, Afdn, Qki, Foxp4, Mllt10, Enam, Krtap17-1, Ubqln4, Cimap1b, Fn1, Zmym2, Flna, Prss35, Klk1, Itgb8, Gabrr2,
Mab21l2, Fosb, Cyp27a1, Akap10, Btbd8, Cacnb2, Pank2, Septin6, Casp8, Rab32, Gata4, Calhm1, Adm2, Fam167a, Pate2, Ptchd4, mt-Co1, Slc30a9, Zfp474, Adam8, Cer1, Trex1, Folr1, Fzr1, Ptpn14,
Pgp, Shroom3, Hadhb, Cabcoco1, Lmod3, Rffl, Anxa1, Sox21, Slc38a7, Arf4, Birc6, Ddr2, Alg10, Zfp354a, Ppp2r5c, Adgrf1, CCL15, Rhag, Trappc1, Drgx, Foxj1, Plce1, Brinp3, Rnf208, Asxl2,
Pla2g2f, Mtap, Cdk9, Crkl, Rnf168, Clcnka, VNN3P, Kat6a, Lef1, Slc10a1, Wdr11, Aktip, Gne, Lrrtm2, Ephb1, Pdcd6ip, Ift46, Agtr1a, Pofut1, Cacna2d2, F3, Cd36, Ace2, Abhd17c, Tmem145,
Dnah5, Mtmr14, Cdan1, Ascl5, Tspan32, Rnf19b, Myh10, Gbe1, Cdk8, Zc3h8, Fat3, Zfat, Kif6, Slc39a8, Prl3d1, Abl1, Prkab1, Hpgds, Dcaf8, Mthfd1, Hira, Vav2, Cilk1, Sgsh, Synm,
Cinp, Ntf3, Nos2, Fbxo25, Actn2, Arhgap19, Pds5b, Camk4, Fzd5, Otol1, Tmub2, C20ORF144, Gata3, Bmp10, Msh3, Sult1a1, Fbn1, Tgds, Tomm6, Tiparp, Dazap1, Npas2, Rlim, Gpr65, Amelx,
Disc1, Ache, Cimap1d, Rtl5, Itsn2, Cabin1, Tlr2, Nphp3, Slc37a1, Nog, Flnc, Gpr139, Tk2, Anks6, Sowaha, Ldb1, Sumf1, Sphk1, Rap1gds1, Thoc1, Scn5a, Ccdc92, Ankub1, Baat, Pkp2,
Ints10, Dcxr, Lamp1, Hdac2, Negr1, Vamp4, Timp3, Cybb, Vcan, Gak, Sos1, Ift43, GULOP, Efnb2, Smim8, Robo1, Ctbp2, Ssbp2, Lancl2, Aebp1, Zbtb46, Gpx5, Bbox1, Tgfbr2, Wdhd1,
Zc3h11a, Bysl, Kl, Crebbp, Niban1, Ebf2, Phc1, Cdkn1a, Bloc1s6, Notch3, Gja1, Ift172, Tyro3, Nr6a1, Arih2, Prpf38b, Rad9a, Ubp1, Rxra, Krt27, Naa10, Map3k3, Tcf21, Frs2, Kdm6a,
Nkx2-5, Klf9, Kdm5c, Agpat5, Atf2, Pcsk5, Rac1, Chd4, Dbh, Clu, Hmgcl, P3h1, Tmem184b, Shh, Ak7, Dnase1l2, Pkdcc, Sema6c, Gp2, Spz1, Tax1bp1, Adamts9, Sting1, C4ORF19, Apobec1,
Pdgfrb, Tedc1, Txndc5, Tnnc1, Prdm1, Ankmy2, Sox4, Il6, Hacl1, Pcnt, Ipo9, Arl9, Cripto, Nt5e, Grik5, Entpd8, Irf3, Itgav, Cacna1f, Ppp1r13l, Got2, Pds5a, Aoc1, Baiap2, Dnm1l,
Prg3, Erf, Tbx20, Ppp1r35, Slc35b4, Fhod3, Dync2i1, C19ORF38, Padi4, Fgf20, Grk5, Pnpla2, Arg2, Twist2, Ptk7, Crispld2, Gpbar1, Cyp51, Cert1, Hoxb4, Ippk, Sbsn, Epas1, Cdk13, Lefty2,
Ate1, Plekha8, Cln8, C5ORF34, Fgf15, Rhbdf1, Foxo1, Pcgf1, Sgcd, Evc2, Mylk3, Emx1, Atf4, Zbed4, Sall3, Isyna1, Pole2, Pptc7, Arb2a, Tox, Ptp4a1, Abca5, Calb1, Hoxa10, Crbn,
Marveld3, Gkn1, Trappc2l, Enpp1, C16ORF89, Scel, Prdm8, Grhl2, Ncf1, Lipe, Thbd, Mbd6, Has2, Arhgef16, Lemd2, Lta, Trim54, Dgkq, Ranbp10, Sgpl1, Rcan1, Acadvl, Rbl2, Haao, Cxadr,
Hivep1, Abtb1, Adipoq, Rasd1, Nos3, Dock1, Pibf1, Tead1, Glmn, Chst2, Nucb1, Btbd18, Kras, Acvrl1, Dnase1, Itgb1, Ciapin1, Cyren, Dennd1a, Sumo1, Krit1, Tmlhe, Ptpn11, Arhgef12, Gpld1,
Il20rb, Crx, Dpy19l1, Adrb2, Cops7a, Fstl3, Ephb4, Des, Eaf2, Pdcd1, Duox2, Pex7, Atrx, Ccn3, Sox14, Mapkapk3, Lcmt1, Pms1, Cand1, Fgf16, Smad6, Stx11, Fuz, INS, Lgr6,
Cabp4, ZNF398, Eng, Gm28042, Axin2, Lrig3, Sufu, Sack1h

Gene set: Abnormal Heart Morphology MP:0000266
